Organism: Caenorhabditis elegans
Source: WormEnrichr library Coexpression Predicted GO Biological Process 2018
Set type: genes predicted for the term from their co-expression with genes already linked to it

Genes (200):
abt-1, abt-2, abt-5, acdh-8, acl-13, alg-3, alg-4, anp-1, ant-1.3, ant-1.4, aqp-3, B0207.7, B0218.5, B0524.2, C02G6.2, C03C10.2, C05C12.1, C06A8.6, C08F8.6, C09D4.3, C10G11.8, C14A4.13, C14C10.1, C18H7.4, C25A8.5,
C27A7.5, C27D6.11, C27D8.1, C28A5.6, C28F5.4, C33F10.12, C34B2.3, C35E7.10, C49C8.1, C50F4.10, C55B7.10, C55C3.4, C56A3.8, C56G2.5, catp-4, cbs-2, cdc-25.4, clp-3, clp-6, cnnm-4, cnnm-5, cpb-2, cyc-2.2, cyn-2, cysl-4,
D2024.1, D2045.5, dhhc-12, elo-7, elo-8, F21F3.2, F22B3.8, F23C8.7, F23C8.8, F25F2.1, F26A1.3, F26A1.4, F26E4.5, F32B4.2, F33D11.7, F35C11.3, F36H12.9, F37A4.5, F38E1.3, F41G3.5, F53C3.1, F56F4.3, F57B9.8, F59A3.8, F59A6.4,
fer-1, fis-1, fog-3, frk-1, gcy-12, gcy-2, glna-3, glo-4, gskl-2, gsp-3, gsp-4, H05L14.1, hcp-2, hecw-1, his-70, K06H7.8, K07A3.3, K09B11.5, K09E4.1, K11C4.1, kin-14, kin-21, kin-24, kin-26, kin-35,
kin-5, kmo-2, M05D6.1, M7.7, marc-1, marc-2, mctp-1, mib-1, mps-3, msp-38, msp-77, nape-2, ncr-2, nkb-2, pck-3, R05H5.4, R10D12.10, R11E3.1, R13H9.6, rnh-1.1, rpn-6.2, scrm-5, scrm-6, scrm-7, scrm-8,
snf-10, snf-2, snf-5, snf-7, snf-9, spe-10, spe-12, spe-15, spe-17, spe-19, spe-21, spe-4, spe-41, spe-5, spe-55, spe-6, spe-8, sulp-6, T05A7.6, T05C12.1, T05F1.8, T06C10.3, T09B4.7, T11F8.4, T15B12.2,
T19D12.5, T21G5.1, T25B9.4, T25B9.5, tag-191, tag-314, tag-344, tank-1, tbc-17, ttbk-2.1, ttbk-2.2, ttbk-8.1, ttbk-8.2, twk-37, uggt-2, W01B6.5, W02B12.12, W03A5.1, W03G9.5, W06F12.3, wht-4, wht-5, wht-6, wht-8, Y106G6D.4,
Y106G6E.1, Y116A8C.24, Y38H8A.4, Y39G8C.2, Y43C5B.2, Y47G6A.13, Y52D5A.2, Y65B4A.9, Y69E1A.3, Y69F12A.1, Y71F9AL.2, Y71G12B.27, Y92H12A.2, ZC581.2, ZC581.7, ZK1251.3, ZK354.2, ZK354.6, ZK507.1, ZK507.3, ZK596.2, ZK622.1, ZK666.8, ZK945.8, ZK970.8

Set: protein autophosphorylation (GO:0046777)
